PRRT2
Homo sapiens, miEAA, NPInter mature

microRNAs (35):
hsa-miR-103a-2-5p, hsa-miR-107, hsa-miR-1255a, hsa-miR-1255b-5p, hsa-miR-1286, hsa-miR-1321, hsa-miR-1324, hsa-miR-133a-3p, hsa-miR-133b, hsa-miR-139-3p, hsa-miR-148a-3p, hsa-miR-148b-3p, hsa-miR-152-3p, hsa-miR-1825, hsa-miR-1827, hsa-miR-221-3p, hsa-miR-2276-3p, hsa-miR-30a-3p, hsa-miR-30b-3p, hsa-miR-30c-1-3p, hsa-miR-30d-3p, hsa-miR-30e-3p, hsa-miR-31-3p, hsa-miR-3116, hsa-miR-3147,
hsa-miR-3155a, hsa-miR-377-3p, hsa-miR-4270, hsa-miR-4289, hsa-miR-484, hsa-miR-524-3p, hsa-miR-582-3p, hsa-miR-608, hsa-miR-921, hsa-miR-940
